Organism: Homo sapiens
Source: miEAA, miRTarBase mature

microRNAs (2):
hsa-let-7b-5p, hsa-miR-490-3p

microRNA set: ERGIC3
